positive regulation of growth rate
Homo sapiens, Gene Ontology annotations

Any process that increases the rate of growth of all or part of an organism.

Identifier: GO:0040010
Synonyms: up regulation of growth rate; up-regulation of growth rate; upregulation of growth rate
Parent terms: is a regulation of growth rate; is a positive regulation of growth
Aspect: biological process
Evidence codes: IDA direct assay; IEA electronic annotation; IMP mutant phenotype

Genes annotated directly (3):
- ARMC10 (armadillo repeat containing 10): involved in, IDA PMID:12839973
- RFTN1 (raftlin, lipid raft linker 1): involved in, IMP PMID:12805216
- GHRL (ghrelin and obestatin prepropeptide): involved in, IEA
